Organism: Homo sapiens
Source: Gene Ontology annotations
Aspect: molecular function
Evidence codes: IDA direct assay; IEA electronic annotation; IMP mutant phenotype

Genes annotated directly (2):
- PTDSS1 (phosphatidylserine synthase 1): enables, IDA PMID:19014349; IMP PMID:24241535; IEA
- PTDSS2 (phosphatidylserine synthase 2): enables, IDA PMID:19014349; IEA

GO term: L-serine-phosphatidylethanolamine phosphatidyltransferase activity
Catalysis of the reaction: L-1-phosphatidylethanolamine + L-serine = L-1-phosphatidylserine + ethanolamine.
Identifier: GO:0106245
Parent terms: is a phosphotransferase activity, for other substituted phosphate groups
